Organism: Homo sapiens
Source: Enrichr library ARCHS4 TFs Coexp
Set type: genes whose expression correlates most with the named gene across public RNA-seq samples
Resource: http://amp.pharm.mssm.edu/archs4

Genes (299):
ABCD1, ACOD1, ACP5, ADA2, ADAP2, ADCY7, ADGRE1, ADGRE2, ADPGK, ADPRH, AIF1, AMPD3, AOAH, AP5B1, APOL6, AQP9, ARAP1, ARHGAP30, ARHGAP31, ARHGAP4, ARRB2, ASAH1, ATP6V1B2, BCL2A1, BCL3,
BTK, C1QA, C1QC, C3AR1, C5AR1, CAPG, CASP1, CASP4, CCR1, CCR5, CCRL2, CD14, CD163, CD180, CD274, CD300C, CD302, CD4, CD40, CD53, CD68, CD83, CD84, CD86, CEBPB,
CH507-9B2.1, CHST11, CLEC12A, CLEC4D, CLEC4E, CLEC5A, CLEC6A, CLEC7A, CMKLR1, CMPK2, CPVL, CREG1, CSF1R, CSF2RB, CSGALNACT2, CTSB, CTSD, CTSH, CTSL, CTSS, CTSZ, CXCL16, CYBA, CYBB, CYP27A1,
CYTH4, DDX60L, DMXL2, DOCK11, DOCK2, DOCK8, DPYD, DRAM1, EMB, EPSTI1, EVI2A, FCER1G, FCGR1A, FCGR1BP, FCGR2B, FCGR2C, FCGRT, FERMT3, FGD2, FGL2, FGR, FKBP15, FLI1, FLVCR2, FNIP2,
FPR3, FTL, FUCA1, GAPT, GBGT1, GBP1, GBP2, GK, GLIPR1, GM2A, GMIP, GNA15, GNS, GPNMB, GPR84, GRB2, GRN, HCK, HCLS1, HEXB, HK3, HLA-DMA, HLA-DMB, HLA-DPA1, HLA-DRB1,
HLA-DRB4, HLX, ICAM1, IFI30, IFI44, IFIH1, IFNGR2, IGSF6, IL10RA, IL15RA, IL17RA, IL1B, IL1RN, IL27, IL4I1, IL6R, IRAK2, IRAK3, IRF5, ITGAM, ITGAX, ITGB2, KCNAB2, KCNJ5-AS1, KCNK13,
KIAA0930, KMO, LACC1, LACTB, LAIR1, LAMP1, LAP3, LAPTM5, LCP1, LCP2, LGALS9, LGMN, LHFPL2, LILRA6, LILRB1, LILRB2, LILRB3, LILRB4, LIPA, LY96, LYN, LYZ, MACROH2A1, MAFB, MAN2B1,
MAP3K8, METRNL, MFSD1, MGAT1, MMP19, MMP9, MPEG1, MRC1, MS4A4A, MS4A6A, MS4A7, MSC, MSR1, MX2, MYD88, MYO1G, MYO9B, N4BP1, NCF2, NCKAP1L, NFKB1, NFKB2, NFKBIE, NINJ1, NLRC4,
NOD2, NPC2, NPL, NR1H3, NRROS, OAS2, OSCAR, PARP12, PARP14, PARVG, PFKFB3, PIK3AP1, PIK3R5, PILRA, PIM3, PKD2L1, PLA2G7, PLAUR, PLCB2, PLEK, PLEKHO1, PLEKHO2, PLXNC1, PPM1M, PRKCD,
PSAP, PSTPIP2, PTAFR, PTPN6, PTPRE, PTPRJ, RAB20, RAB7B, RAPGEF1, RELB, RELT, RGL1, RNF130, RNF19B, RP11-488L18.4, RPS6KA1, RSAD2, SAMD9L, SAMHD1, SIGLEC1, SIGLEC9, SIRPA, SLAMF7, SLAMF8, SLC15A3,
SLC2A6, SLC31A2, SLC37A2, SLC39A8, SLC43A2, SLC49A3, SLC7A7, SNX10, SNX20, SOCS3, SOD2, SPI1, SQOR, SRC, SRGN, STAB1, STAT5A, STX11, SYK, TBXAS1, TCIRG1, THEMIS2, TICAM1, TIFAB, TLR1,
TLR2, TLR4, TLR8, TNF, TNFAIP2, TNFAIP6, TNFRSF14, TNFRSF1B, TNFSF13, TNIP1, TPP1, TRAF1, TREM2, TRPM2, TRPV2, TYMP, TYROBP, UBA7, UNC93B1, VAV1, VSIG4, WIPF1, ZC3H12A, ZNRF2

Gene list: TFEC human tf ARCHS4 coexpression
